Organism: Homo sapiens
Source: miEAA, miRPathDB KEGG mature

microRNAs (10):
- hsa-miR-143-3p
- hsa-miR-29a-3p
- hsa-miR-29b-1-5p
- hsa-miR-29b-3p
- hsa-miR-29c-3p
- hsa-miR-4259
- hsa-miR-4711-5p
- hsa-miR-4746-3p
- hsa-miR-6746-3p
- hsa-miR-941

microRNA set: Protein digestion and absorption
